Organism: Homo sapiens
Source: miEAA, GO Annotations indirect mature (part 1 of 2)

microRNAs (2211):
hsa-let-7a-2-3p, hsa-let-7a-3p, hsa-let-7a-5p, hsa-let-7b-3p, hsa-let-7b-5p, hsa-let-7c-3p, hsa-let-7c-5p, hsa-let-7d-5p, hsa-let-7e-5p, hsa-let-7f-1-3p, hsa-let-7f-2-3p, hsa-let-7f-5p, hsa-let-7g-3p, hsa-let-7g-5p, hsa-let-7i-5p, hsa-miR-1-3p, hsa-miR-1-5p, hsa-miR-100-3p, hsa-miR-100-5p, hsa-miR-101-3p, hsa-miR-101-5p, hsa-miR-103a-2-5p, hsa-miR-103a-3p, hsa-miR-103b, hsa-miR-105-5p,
hsa-miR-106a-3p, hsa-miR-106a-5p, hsa-miR-106b-3p, hsa-miR-106b-5p, hsa-miR-107, hsa-miR-10a-3p, hsa-miR-10a-5p, hsa-miR-10b-3p, hsa-miR-10b-5p, hsa-miR-1178-5p, hsa-miR-1179, hsa-miR-1180-5p, hsa-miR-1181, hsa-miR-1182, hsa-miR-1183, hsa-miR-1184, hsa-miR-1185-1-3p, hsa-miR-1185-2-3p, hsa-miR-1185-5p, hsa-miR-1193, hsa-miR-1197, hsa-miR-1199-3p, hsa-miR-1199-5p, hsa-miR-1200, hsa-miR-1202,
hsa-miR-1203, hsa-miR-1204, hsa-miR-1205, hsa-miR-1206, hsa-miR-1207-5p, hsa-miR-1208, hsa-miR-122-3p, hsa-miR-122-5p, hsa-miR-1224-3p, hsa-miR-1224-5p, hsa-miR-1225-3p, hsa-miR-1226-3p, hsa-miR-1226-5p, hsa-miR-1227-3p, hsa-miR-1227-5p, hsa-miR-1228-3p, hsa-miR-1228-5p, hsa-miR-1229-3p, hsa-miR-1229-5p, hsa-miR-122b-3p, hsa-miR-122b-5p, hsa-miR-1231, hsa-miR-1233-3p, hsa-miR-1233-5p, hsa-miR-1234-3p,
hsa-miR-1236-3p, hsa-miR-1236-5p, hsa-miR-1237-3p, hsa-miR-1237-5p, hsa-miR-1238-3p, hsa-miR-1238-5p, hsa-miR-124-3p, hsa-miR-124-5p, hsa-miR-1243, hsa-miR-1244, hsa-miR-1245a, hsa-miR-1245b-3p, hsa-miR-1246, hsa-miR-1247-3p, hsa-miR-1247-5p, hsa-miR-1248, hsa-miR-1249-3p, hsa-miR-1249-5p, hsa-miR-1250-3p, hsa-miR-1251-3p, hsa-miR-1251-5p, hsa-miR-1252-3p, hsa-miR-1252-5p, hsa-miR-1253, hsa-miR-1255a,
hsa-miR-1255b-2-3p, hsa-miR-1255b-5p, hsa-miR-1256, hsa-miR-1257, hsa-miR-1258, hsa-miR-125a-3p, hsa-miR-125a-5p, hsa-miR-125b-1-3p, hsa-miR-125b-2-3p, hsa-miR-125b-5p, hsa-miR-126-3p, hsa-miR-126-5p, hsa-miR-1260a, hsa-miR-1260b, hsa-miR-1262, hsa-miR-1263, hsa-miR-1264, hsa-miR-1265, hsa-miR-1266-3p, hsa-miR-1266-5p, hsa-miR-1267, hsa-miR-1268a, hsa-miR-1268b, hsa-miR-127-3p, hsa-miR-127-5p,
hsa-miR-1270, hsa-miR-1271-3p, hsa-miR-1271-5p, hsa-miR-1273c, hsa-miR-1273h-3p, hsa-miR-1273h-5p, hsa-miR-1275, hsa-miR-1276, hsa-miR-1277-3p, hsa-miR-1277-5p, hsa-miR-1278, hsa-miR-1279, hsa-miR-128-1-5p, hsa-miR-128-2-5p, hsa-miR-128-3p, hsa-miR-1281, hsa-miR-1282, hsa-miR-1283, hsa-miR-1284, hsa-miR-1285-3p, hsa-miR-1286, hsa-miR-1287-3p, hsa-miR-1287-5p, hsa-miR-1288-3p, hsa-miR-1288-5p,
hsa-miR-1289, hsa-miR-129-1-3p, hsa-miR-129-2-3p, hsa-miR-129-5p, hsa-miR-1290, hsa-miR-1292-3p, hsa-miR-1293, hsa-miR-1294, hsa-miR-1295b-3p, hsa-miR-1295b-5p, hsa-miR-1296-3p, hsa-miR-1296-5p, hsa-miR-1297, hsa-miR-1299, hsa-miR-1301-3p, hsa-miR-1301-5p, hsa-miR-1302, hsa-miR-1303, hsa-miR-1304-3p, hsa-miR-1304-5p, hsa-miR-1305, hsa-miR-1306-3p, hsa-miR-1306-5p, hsa-miR-1307-3p, hsa-miR-130a-3p,
hsa-miR-130a-5p, hsa-miR-130b-3p, hsa-miR-130b-5p, hsa-miR-132-3p, hsa-miR-132-5p, hsa-miR-1321, hsa-miR-1323, hsa-miR-1324, hsa-miR-133a-3p, hsa-miR-133a-5p, hsa-miR-133b, hsa-miR-134-3p, hsa-miR-134-5p, hsa-miR-1343-3p, hsa-miR-1343-5p, hsa-miR-135a-5p, hsa-miR-135b-3p, hsa-miR-135b-5p, hsa-miR-136-3p, hsa-miR-136-5p, hsa-miR-137-3p, hsa-miR-138-1-3p, hsa-miR-138-2-3p, hsa-miR-138-5p, hsa-miR-139-3p,
hsa-miR-139-5p, hsa-miR-140-3p, hsa-miR-140-5p, hsa-miR-141-3p, hsa-miR-141-5p, hsa-miR-142-3p, hsa-miR-142-5p, hsa-miR-143-3p, hsa-miR-143-5p, hsa-miR-144-3p, hsa-miR-144-5p, hsa-miR-145-3p, hsa-miR-145-5p, hsa-miR-1468-3p, hsa-miR-146a-3p, hsa-miR-146a-5p, hsa-miR-146b-3p, hsa-miR-146b-5p, hsa-miR-1470, hsa-miR-1471, hsa-miR-147a, hsa-miR-147b-3p, hsa-miR-148a-3p, hsa-miR-148a-5p, hsa-miR-148b-3p,
hsa-miR-149-3p, hsa-miR-149-5p, hsa-miR-150-3p, hsa-miR-150-5p, hsa-miR-151a-5p, hsa-miR-151b, hsa-miR-152-3p, hsa-miR-152-5p, hsa-miR-153-3p, hsa-miR-153-5p, hsa-miR-1537-3p, hsa-miR-1537-5p, hsa-miR-1538, hsa-miR-1539, hsa-miR-154-3p, hsa-miR-154-5p, hsa-miR-155-3p, hsa-miR-155-5p, hsa-miR-1587, hsa-miR-15a-3p, hsa-miR-15a-5p, hsa-miR-15b-3p, hsa-miR-15b-5p, hsa-miR-16-1-3p, hsa-miR-16-2-3p,
hsa-miR-16-5p, hsa-miR-17-3p, hsa-miR-17-5p, hsa-miR-181a-2-3p, hsa-miR-181a-5p, hsa-miR-181b-2-3p, hsa-miR-181b-3p, hsa-miR-181b-5p, hsa-miR-181c-3p, hsa-miR-181c-5p, hsa-miR-181d-5p, hsa-miR-182-3p, hsa-miR-182-5p, hsa-miR-1825, hsa-miR-1827, hsa-miR-183-3p, hsa-miR-183-5p, hsa-miR-184, hsa-miR-185-3p, hsa-miR-185-5p, hsa-miR-186-3p, hsa-miR-186-5p, hsa-miR-187-3p, hsa-miR-187-5p, hsa-miR-188-3p,
hsa-miR-188-5p, hsa-miR-18a-3p, hsa-miR-18a-5p, hsa-miR-18b-5p, hsa-miR-1908-5p, hsa-miR-1909-3p, hsa-miR-1909-5p, hsa-miR-190a-3p, hsa-miR-190a-5p, hsa-miR-190b-5p, hsa-miR-191-3p, hsa-miR-191-5p, hsa-miR-1910-3p, hsa-miR-1910-5p, hsa-miR-1911-3p, hsa-miR-1912-3p, hsa-miR-1913, hsa-miR-1914-3p, hsa-miR-1914-5p, hsa-miR-1915-3p, hsa-miR-1915-5p, hsa-miR-192-3p, hsa-miR-192-5p, hsa-miR-193a-3p, hsa-miR-193a-5p,
hsa-miR-193b-3p, hsa-miR-193b-5p, hsa-miR-194-3p, hsa-miR-194-5p, hsa-miR-195-3p, hsa-miR-195-5p, hsa-miR-196a-3p, hsa-miR-196a-5p, hsa-miR-196b-5p, hsa-miR-197-3p, hsa-miR-197-5p, hsa-miR-1972, hsa-miR-1976, hsa-miR-198, hsa-miR-199a-3p, hsa-miR-199a-5p, hsa-miR-199b-3p, hsa-miR-199b-5p, hsa-miR-19a-3p, hsa-miR-19a-5p, hsa-miR-19b-1-5p, hsa-miR-19b-2-5p, hsa-miR-19b-3p, hsa-miR-200a-3p, hsa-miR-200b-3p,
hsa-miR-200b-5p, hsa-miR-200c-3p, hsa-miR-200c-5p, hsa-miR-202-3p, hsa-miR-202-5p, hsa-miR-203a-3p, hsa-miR-203a-5p, hsa-miR-203b-3p, hsa-miR-203b-5p, hsa-miR-204-3p, hsa-miR-204-5p, hsa-miR-205-3p, hsa-miR-205-5p, hsa-miR-2052, hsa-miR-206, hsa-miR-208a-3p, hsa-miR-208a-5p, hsa-miR-208b-3p, hsa-miR-208b-5p, hsa-miR-20a-3p, hsa-miR-20a-5p, hsa-miR-20b-3p, hsa-miR-20b-5p, hsa-miR-21-3p, hsa-miR-21-5p,
hsa-miR-210-3p, hsa-miR-210-5p, hsa-miR-211-3p, hsa-miR-211-5p, hsa-miR-2110, hsa-miR-2113, hsa-miR-2114-3p, hsa-miR-2114-5p, hsa-miR-2115-3p, hsa-miR-2115-5p, hsa-miR-2116-3p, hsa-miR-2116-5p, hsa-miR-2117, hsa-miR-212-3p, hsa-miR-212-5p, hsa-miR-214-3p, hsa-miR-214-5p, hsa-miR-215-3p, hsa-miR-215-5p, hsa-miR-216a-3p, hsa-miR-216a-5p, hsa-miR-216b-3p, hsa-miR-216b-5p, hsa-miR-217-5p, hsa-miR-218-1-3p,
hsa-miR-218-2-3p, hsa-miR-218-5p, hsa-miR-219a-1-3p, hsa-miR-219a-2-3p, hsa-miR-219a-5p, hsa-miR-219b-3p, hsa-miR-219b-5p, hsa-miR-22-3p, hsa-miR-22-5p, hsa-miR-221-3p, hsa-miR-221-5p, hsa-miR-222-3p, hsa-miR-222-5p, hsa-miR-223-3p, hsa-miR-223-5p, hsa-miR-224-3p, hsa-miR-224-5p, hsa-miR-2276-3p, hsa-miR-2276-5p, hsa-miR-2277-3p, hsa-miR-2277-5p, hsa-miR-2278, hsa-miR-2355-5p, hsa-miR-2392, hsa-miR-23a-3p,
hsa-miR-23a-5p, hsa-miR-23b-3p, hsa-miR-23b-5p, hsa-miR-23c, hsa-miR-24-3p, hsa-miR-2467-3p, hsa-miR-2467-5p, hsa-miR-25-3p, hsa-miR-25-5p, hsa-miR-2681-3p, hsa-miR-2681-5p, hsa-miR-2682-3p, hsa-miR-2682-5p, hsa-miR-26a-5p, hsa-miR-26b-3p, hsa-miR-26b-5p, hsa-miR-27a-3p, hsa-miR-27a-5p, hsa-miR-27b-3p, hsa-miR-27b-5p, hsa-miR-28-5p, hsa-miR-2861, hsa-miR-2909, hsa-miR-296-3p, hsa-miR-296-5p,
hsa-miR-297, hsa-miR-298, hsa-miR-299-3p, hsa-miR-299-5p, hsa-miR-29a-3p, hsa-miR-29a-5p, hsa-miR-29b-1-5p, hsa-miR-29b-3p, hsa-miR-29c-3p, hsa-miR-29c-5p, hsa-miR-300, hsa-miR-301a-3p, hsa-miR-301a-5p, hsa-miR-301b-3p, hsa-miR-301b-5p, hsa-miR-302a-3p, hsa-miR-302a-5p, hsa-miR-302b-3p, hsa-miR-302b-5p, hsa-miR-302c-3p, hsa-miR-302c-5p, hsa-miR-302d-3p, hsa-miR-302d-5p, hsa-miR-302e, hsa-miR-302f,
hsa-miR-3064-3p, hsa-miR-3064-5p, hsa-miR-3065-3p, hsa-miR-3065-5p, hsa-miR-3074-3p, hsa-miR-3074-5p, hsa-miR-30a-3p, hsa-miR-30a-5p, hsa-miR-30b-3p, hsa-miR-30b-5p, hsa-miR-30c-1-3p, hsa-miR-30c-2-3p, hsa-miR-30c-5p, hsa-miR-30d-3p, hsa-miR-30d-5p, hsa-miR-30e-3p, hsa-miR-30e-5p, hsa-miR-31-3p, hsa-miR-31-5p, hsa-miR-3116, hsa-miR-3117-5p, hsa-miR-3118, hsa-miR-3119, hsa-miR-3120-3p, hsa-miR-3120-5p,
hsa-miR-3121-3p, hsa-miR-3121-5p, hsa-miR-3122, hsa-miR-3123, hsa-miR-3124-3p, hsa-miR-3125, hsa-miR-3126-3p, hsa-miR-3126-5p, hsa-miR-3127-3p, hsa-miR-3127-5p, hsa-miR-3128, hsa-miR-3129-3p, hsa-miR-3129-5p, hsa-miR-3130-3p, hsa-miR-3130-5p, hsa-miR-3132, hsa-miR-3133, hsa-miR-3134, hsa-miR-3135b, hsa-miR-3136-3p, hsa-miR-3136-5p, hsa-miR-3138, hsa-miR-3139, hsa-miR-3140-3p, hsa-miR-3141,
hsa-miR-3144-3p, hsa-miR-3144-5p, hsa-miR-3145-3p, hsa-miR-3145-5p, hsa-miR-3146, hsa-miR-3147, hsa-miR-3148, hsa-miR-3149, hsa-miR-3150a-3p, hsa-miR-3150b-3p, hsa-miR-3151-3p, hsa-miR-3151-5p, hsa-miR-3152-3p, hsa-miR-3152-5p, hsa-miR-3153, hsa-miR-3154, hsa-miR-3155a, hsa-miR-3155b, hsa-miR-3156-3p, hsa-miR-3156-5p, hsa-miR-3157-5p, hsa-miR-3158-3p, hsa-miR-3158-5p, hsa-miR-3159, hsa-miR-3160-3p,
hsa-miR-3160-5p, hsa-miR-3161, hsa-miR-3162-3p, hsa-miR-3162-5p, hsa-miR-3163, hsa-miR-3165, hsa-miR-3167, hsa-miR-3170, hsa-miR-3171, hsa-miR-3173-3p, hsa-miR-3174, hsa-miR-3175, hsa-miR-3176, hsa-miR-3177-3p, hsa-miR-3177-5p, hsa-miR-3178, hsa-miR-3179, hsa-miR-3180, hsa-miR-3180-3p, hsa-miR-3180-5p, hsa-miR-3182, hsa-miR-3183, hsa-miR-3184-3p, hsa-miR-3184-5p, hsa-miR-3185,
hsa-miR-3186-3p, hsa-miR-3186-5p, hsa-miR-3187-3p, hsa-miR-3187-5p, hsa-miR-3188, hsa-miR-3189-3p, hsa-miR-3189-5p, hsa-miR-3190-3p, hsa-miR-3190-5p, hsa-miR-3191-3p, hsa-miR-3191-5p, hsa-miR-3192-3p, hsa-miR-3192-5p, hsa-miR-3193, hsa-miR-3194-3p, hsa-miR-3194-5p, hsa-miR-3196, hsa-miR-3197, hsa-miR-3198, hsa-miR-3199, hsa-miR-32-3p, hsa-miR-32-5p, hsa-miR-3200-3p, hsa-miR-3201, hsa-miR-3202,
hsa-miR-320a-3p, hsa-miR-320b, hsa-miR-320c, hsa-miR-320d, hsa-miR-320e, hsa-miR-323a-3p, hsa-miR-323a-5p, hsa-miR-323b-3p, hsa-miR-324-3p, hsa-miR-324-5p, hsa-miR-325, hsa-miR-326, hsa-miR-328-3p, hsa-miR-328-5p, hsa-miR-329-3p, hsa-miR-329-5p, hsa-miR-330-3p, hsa-miR-330-5p, hsa-miR-331-3p, hsa-miR-335-3p, hsa-miR-335-5p, hsa-miR-337-3p, hsa-miR-338-3p, hsa-miR-338-5p, hsa-miR-339-3p,
hsa-miR-339-5p, hsa-miR-33a-3p, hsa-miR-33a-5p, hsa-miR-33b-3p, hsa-miR-33b-5p, hsa-miR-340-3p, hsa-miR-340-5p, hsa-miR-342-3p, hsa-miR-342-5p, hsa-miR-345-3p, hsa-miR-345-5p, hsa-miR-346, hsa-miR-34a-3p, hsa-miR-34a-5p, hsa-miR-34b-3p, hsa-miR-34b-5p, hsa-miR-34c-3p, hsa-miR-34c-5p, hsa-miR-3529-3p, hsa-miR-3529-5p, hsa-miR-3605-5p, hsa-miR-3606-3p, hsa-miR-3606-5p, hsa-miR-3609, hsa-miR-361-3p,
hsa-miR-361-5p, hsa-miR-3610, hsa-miR-3611, hsa-miR-3612, hsa-miR-3613-3p, hsa-miR-3614-3p, hsa-miR-3614-5p, hsa-miR-3615, hsa-miR-3616-3p, hsa-miR-3616-5p, hsa-miR-3617-3p, hsa-miR-3617-5p, hsa-miR-3619-3p, hsa-miR-3619-5p, hsa-miR-362-3p, hsa-miR-3620-3p, hsa-miR-3620-5p, hsa-miR-3622a-3p, hsa-miR-3622b-3p, hsa-miR-3622b-5p, hsa-miR-363-3p, hsa-miR-363-5p, hsa-miR-3646, hsa-miR-3649, hsa-miR-3650,
hsa-miR-3652, hsa-miR-3654, hsa-miR-3655, hsa-miR-3658, hsa-miR-3659, hsa-miR-365a-3p, hsa-miR-365a-5p, hsa-miR-365b-3p, hsa-miR-365b-5p, hsa-miR-3660, hsa-miR-3661, hsa-miR-3662, hsa-miR-3663-3p, hsa-miR-3663-5p, hsa-miR-3664-3p, hsa-miR-3664-5p, hsa-miR-3665, hsa-miR-3666, hsa-miR-3667-3p, hsa-miR-3667-5p, hsa-miR-3668, hsa-miR-367-3p, hsa-miR-367-5p, hsa-miR-3670, hsa-miR-3671,
hsa-miR-3672, hsa-miR-3674, hsa-miR-3675-3p, hsa-miR-3675-5p, hsa-miR-3677-5p, hsa-miR-3678-3p, hsa-miR-3679-3p, hsa-miR-3679-5p, hsa-miR-3680-3p, hsa-miR-3680-5p, hsa-miR-3681-3p, hsa-miR-3682-3p, hsa-miR-3682-5p, hsa-miR-3683, hsa-miR-3685, hsa-miR-3688-3p, hsa-miR-3688-5p, hsa-miR-3689a-3p, hsa-miR-3689a-5p, hsa-miR-3689b-3p, hsa-miR-3689b-5p, hsa-miR-3689c, hsa-miR-3689d, hsa-miR-3689e, hsa-miR-3689f,
hsa-miR-369-3p, hsa-miR-369-5p, hsa-miR-3690, hsa-miR-3691-3p, hsa-miR-3691-5p, hsa-miR-3692-3p, hsa-miR-3692-5p, hsa-miR-370-3p, hsa-miR-3713, hsa-miR-3714, hsa-miR-371a-3p, hsa-miR-371a-5p, hsa-miR-371b-3p, hsa-miR-371b-5p, hsa-miR-372-3p, hsa-miR-372-5p, hsa-miR-373-3p, hsa-miR-373-5p, hsa-miR-374a-3p, hsa-miR-374a-5p, hsa-miR-374b-3p, hsa-miR-374b-5p, hsa-miR-374c-3p, hsa-miR-374c-5p, hsa-miR-375-3p,
hsa-miR-376a-2-5p, hsa-miR-376a-3p, hsa-miR-376a-5p, hsa-miR-376b-3p, hsa-miR-376b-5p, hsa-miR-376c-3p, hsa-miR-376c-5p, hsa-miR-377-3p, hsa-miR-377-5p, hsa-miR-378a-3p, hsa-miR-378a-5p, hsa-miR-378g, hsa-miR-378j, hsa-miR-379-3p, hsa-miR-379-5p, hsa-miR-380-3p, hsa-miR-381-3p, hsa-miR-382-3p, hsa-miR-382-5p, hsa-miR-383-3p, hsa-miR-383-5p, hsa-miR-384, hsa-miR-3908, hsa-miR-3909, hsa-miR-3910,
hsa-miR-3911, hsa-miR-3912-3p, hsa-miR-3912-5p, hsa-miR-3913-3p, hsa-miR-3913-5p, hsa-miR-3914, hsa-miR-3915, hsa-miR-3916, hsa-miR-3918, hsa-miR-3919, hsa-miR-3920, hsa-miR-3921, hsa-miR-3922-3p, hsa-miR-3922-5p, hsa-miR-3924, hsa-miR-3925-3p, hsa-miR-3925-5p, hsa-miR-3926, hsa-miR-3927-3p, hsa-miR-3928-3p, hsa-miR-3928-5p, hsa-miR-3929, hsa-miR-3934-3p, hsa-miR-3934-5p, hsa-miR-3937,
hsa-miR-3938, hsa-miR-3940-3p, hsa-miR-3940-5p, hsa-miR-3941, hsa-miR-3942-3p, hsa-miR-3943, hsa-miR-3945, hsa-miR-3960, hsa-miR-3972, hsa-miR-3973, hsa-miR-3974, hsa-miR-3975, hsa-miR-3976, hsa-miR-3977, hsa-miR-3978, hsa-miR-409-3p, hsa-miR-410-3p, hsa-miR-411-3p, hsa-miR-411-5p, hsa-miR-412-3p, hsa-miR-421, hsa-miR-422a, hsa-miR-423-3p, hsa-miR-423-5p, hsa-miR-424-3p,
hsa-miR-424-5p, hsa-miR-425-3p, hsa-miR-425-5p, hsa-miR-4251, hsa-miR-4252, hsa-miR-4253, hsa-miR-4254, hsa-miR-4256, hsa-miR-4257, hsa-miR-4259, hsa-miR-4262, hsa-miR-4263, hsa-miR-4264, hsa-miR-4265, hsa-miR-4266, hsa-miR-4267, hsa-miR-4268, hsa-miR-4269, hsa-miR-4270, hsa-miR-4272, hsa-miR-4273, hsa-miR-4274, hsa-miR-4275, hsa-miR-4276, hsa-miR-4277,
hsa-miR-4278, hsa-miR-4279, hsa-miR-4280, hsa-miR-4281, hsa-miR-4282, hsa-miR-4283, hsa-miR-4284, hsa-miR-4285, hsa-miR-4286, hsa-miR-4287, hsa-miR-4289, hsa-miR-429, hsa-miR-4290, hsa-miR-4291, hsa-miR-4292, hsa-miR-4293, hsa-miR-4294, hsa-miR-4295, hsa-miR-4296, hsa-miR-4297, hsa-miR-4298, hsa-miR-4300, hsa-miR-4301, hsa-miR-4302, hsa-miR-4303,
hsa-miR-4305, hsa-miR-4306, hsa-miR-4307, hsa-miR-4308, hsa-miR-4309, hsa-miR-431-5p, hsa-miR-4310, hsa-miR-4311, hsa-miR-4313, hsa-miR-4314, hsa-miR-4315, hsa-miR-4316, hsa-miR-4317, hsa-miR-4319, hsa-miR-432-3p, hsa-miR-432-5p, hsa-miR-4320, hsa-miR-4322, hsa-miR-4323, hsa-miR-4324, hsa-miR-4325, hsa-miR-4327, hsa-miR-4328, hsa-miR-4329, hsa-miR-433-3p,
hsa-miR-433-5p, hsa-miR-4330, hsa-miR-4418, hsa-miR-4420, hsa-miR-4421, hsa-miR-4422, hsa-miR-4423-3p, hsa-miR-4423-5p, hsa-miR-4424, hsa-miR-4425, hsa-miR-4426, hsa-miR-4427, hsa-miR-4428, hsa-miR-4429, hsa-miR-4430, hsa-miR-4433a-3p, hsa-miR-4433b-3p, hsa-miR-4433b-5p, hsa-miR-4434, hsa-miR-4435, hsa-miR-4436a, hsa-miR-4436b-3p, hsa-miR-4436b-5p, hsa-miR-4438, hsa-miR-4439,
hsa-miR-4441, hsa-miR-4442, hsa-miR-4443, hsa-miR-4444, hsa-miR-4445-5p, hsa-miR-4446-3p, hsa-miR-4446-5p, hsa-miR-4447, hsa-miR-4448, hsa-miR-4450, hsa-miR-4451, hsa-miR-4452, hsa-miR-4453, hsa-miR-4455, hsa-miR-4457, hsa-miR-4458, hsa-miR-4460, hsa-miR-4463, hsa-miR-4464, hsa-miR-4465, hsa-miR-4466, hsa-miR-4467, hsa-miR-4468, hsa-miR-4469, hsa-miR-4470,
hsa-miR-4472, hsa-miR-4473, hsa-miR-4474-3p, hsa-miR-4476, hsa-miR-4477a, hsa-miR-4477b, hsa-miR-4478, hsa-miR-4479, hsa-miR-448, hsa-miR-4480, hsa-miR-4481, hsa-miR-4482-3p, hsa-miR-4482-5p, hsa-miR-4483, hsa-miR-4484, hsa-miR-4485-5p, hsa-miR-4486, hsa-miR-4487, hsa-miR-4488, hsa-miR-4489, hsa-miR-4492, hsa-miR-4493, hsa-miR-4494, hsa-miR-4495, hsa-miR-4496,
hsa-miR-4497, hsa-miR-4498, hsa-miR-4499, hsa-miR-449a, hsa-miR-449b-3p, hsa-miR-449b-5p, hsa-miR-449c-5p, hsa-miR-4500, hsa-miR-4501, hsa-miR-4502, hsa-miR-4503, hsa-miR-4505, hsa-miR-4506, hsa-miR-4507, hsa-miR-4509, hsa-miR-450a-1-3p, hsa-miR-450a-2-3p, hsa-miR-450a-5p, hsa-miR-450b-3p, hsa-miR-450b-5p, hsa-miR-4510, hsa-miR-4511, hsa-miR-4512, hsa-miR-4513, hsa-miR-4514,
hsa-miR-4516, hsa-miR-4517, hsa-miR-4518, hsa-miR-451a, hsa-miR-451b, hsa-miR-452-3p, hsa-miR-452-5p, hsa-miR-4520-5p, hsa-miR-4521, hsa-miR-4522, hsa-miR-4523, hsa-miR-4524a-3p, hsa-miR-4524a-5p, hsa-miR-4524b-3p, hsa-miR-4524b-5p, hsa-miR-4525, hsa-miR-4526, hsa-miR-4528, hsa-miR-4529-5p, hsa-miR-4530, hsa-miR-4531, hsa-miR-4533, hsa-miR-4534, hsa-miR-4536-3p, hsa-miR-4536-5p,
hsa-miR-4537, hsa-miR-4538, hsa-miR-4539, hsa-miR-454-3p, hsa-miR-454-5p, hsa-miR-4540, hsa-miR-455-3p, hsa-miR-455-5p, hsa-miR-4632-3p, hsa-miR-4632-5p, hsa-miR-4633-3p, hsa-miR-4633-5p, hsa-miR-4634, hsa-miR-4635, hsa-miR-4636, hsa-miR-4637, hsa-miR-4638-3p, hsa-miR-4638-5p, hsa-miR-4639-3p, hsa-miR-4639-5p, hsa-miR-4640-3p, hsa-miR-4640-5p, hsa-miR-4641, hsa-miR-4642, hsa-miR-4643,
hsa-miR-4644, hsa-miR-4645-3p, hsa-miR-4645-5p, hsa-miR-4646-3p, hsa-miR-4646-5p, hsa-miR-4647, hsa-miR-4648, hsa-miR-4649-3p, hsa-miR-4649-5p, hsa-miR-4650-5p, hsa-miR-4651, hsa-miR-4652-3p, hsa-miR-4652-5p, hsa-miR-4653-3p, hsa-miR-4653-5p, hsa-miR-4654, hsa-miR-4655-3p, hsa-miR-4655-5p, hsa-miR-4656, hsa-miR-4658, hsa-miR-4659a-3p, hsa-miR-4659b-3p, hsa-miR-466, hsa-miR-4660, hsa-miR-4661-3p,
hsa-miR-4661-5p, hsa-miR-4662a-3p, hsa-miR-4662b, hsa-miR-4663, hsa-miR-4664-5p, hsa-miR-4665-5p, hsa-miR-4666a-3p, hsa-miR-4666a-5p, hsa-miR-4666b, hsa-miR-4667-3p, hsa-miR-4667-5p, hsa-miR-4668-3p, hsa-miR-4668-5p, hsa-miR-4670-3p, hsa-miR-4670-5p, hsa-miR-4671-3p, hsa-miR-4672, hsa-miR-4673, hsa-miR-4675, hsa-miR-4676-3p, hsa-miR-4677-3p, hsa-miR-4677-5p, hsa-miR-4679, hsa-miR-4680-3p, hsa-miR-4680-5p,
hsa-miR-4681, hsa-miR-4682, hsa-miR-4683, hsa-miR-4684-5p, hsa-miR-4685-3p, hsa-miR-4685-5p, hsa-miR-4687-3p, hsa-miR-4687-5p, hsa-miR-4688, hsa-miR-4689, hsa-miR-4690-3p, hsa-miR-4690-5p, hsa-miR-4691-3p, hsa-miR-4691-5p, hsa-miR-4692, hsa-miR-4693-3p, hsa-miR-4693-5p, hsa-miR-4694-3p, hsa-miR-4694-5p, hsa-miR-4695-3p, hsa-miR-4695-5p, hsa-miR-4696, hsa-miR-4697-3p, hsa-miR-4697-5p, hsa-miR-4698,
hsa-miR-4699-3p, hsa-miR-4699-5p, hsa-miR-4700-3p, hsa-miR-4700-5p, hsa-miR-4701-3p, hsa-miR-4701-5p, hsa-miR-4704-3p, hsa-miR-4705, hsa-miR-4706, hsa-miR-4707-3p, hsa-miR-4708-3p, hsa-miR-4708-5p, hsa-miR-4709-3p, hsa-miR-4709-5p, hsa-miR-4710, hsa-miR-4711-3p, hsa-miR-4712-3p, hsa-miR-4712-5p, hsa-miR-4713-5p, hsa-miR-4714-3p, hsa-miR-4714-5p, hsa-miR-4715-3p, hsa-miR-4715-5p, hsa-miR-4716-3p, hsa-miR-4716-5p

microRNA set: cell surface (GO:0009986)
